Organism: Homo sapiens
Source: GTRD 20.06 (part 5 of 6)
Method: at least one ChIP-seq meta-cluster of the factor in the promoter, -1000 to +100 bp from the transcription start site

Bound genes, continued:
NKX6-1, NLE1, NLGN1, NLGN2, NLGN3, NLGN4Y, NLK, NLN, NLRC5, NLRP14, NLRX1, NMB, NMD3, NME1, NME1-NME2, NME2, NME4, NME6, NME7, NME9, NMNAT1, NMNAT2, NMNAT3, NMRAL1, NMRK1,
NMT1, NMT2, NMU, NMUR1, NNMT, NNT, NOA1, NOAZFP, NOB1, NOC2L, NOC3L, NOC4L, NOCT, NOD1, NOD2, NOG, NOL10, NOL11, NOL12, NOL3, NOL4L, NOL6, NOL7, NOL8, NOL9,
NOLC1, NOM1, NOMO1, NOMO2, NOMO3, NONO, NOP10, NOP14, NOP16, NOP2, NOP35P1, NOP53, NOP56, NOP58, NOP9, NOPCHAP1, NORAD, NOS1AP, NOSIP, NOTCH1, NOTCH2, NOTCH2NLA, NOTCH3, NOTCH4, NOTUM,
NOVA1, NOVA1-DT, NOVA2, NOX4, NOX5, NOXA1, NOXO1, NPAS1, NPAS2, NPAS3, NPAT, NPC1, NPC1L1, NPC2, NPDC1, NPEPPS, NPEPPSP1, NPFFR1, NPHP1, NPHP3, NPHP3-ACAD11, NPHP3-AS1, NPHP4, NPHS1, NPIPB2,
NPL, NPLOC4, NPM1, NPM3, NPPB, NPPC, NPR3, NPRL2, NPRL3, NPTN, NPTX1, NPTX2, NPTXR, NPW, NPY1R, NPY4R, NPY5R, NQO1, NQO1-DT, NQO2, NQO2-AS1, NR0B1, NR1D2, NR1H2, NR1H3,
NR2C1, NR2C2, NR2C2AP, NR2F1, NR2F1-AS1, NR2F2, NR2F2-AS1, NR2F6, NR3C1, NR3C2, NR4A1, NR4A2, NR4A3, NR5A2, NR6A1, NRARP, NRAS, NRAV, NRBF2, NRBP1, NRBP2, NRCAM, NRDC, NRDE2, NREP,
NREPP2, NRF1, NRG1, NRG4, NRGN, NRIP1, NRIP3, NRIP3-DT, NRM, NRP1, NRP2, NRSN2, NRSN2-AS1, NRTN, NRXN2, NRXN3, NSA2, NSD1, NSD2, NSD3, NSDHL, NSFL1C, NSG2, NSL1, NSMAF,
NSMCE1, NSMCE1-DT, NSMCE2, NSMCE3, NSMCE4A, NSMF, NSRP1, NSUN2, NSUN3, NSUN4, NSUN5, NSUN5P1, NSUN5P2, NSUN6, NSUN7, NT5C, NT5C2, NT5C3A, NT5C3B, NT5DC1, NT5DC2, NT5DC3, NT5E, NT5M, NTAN1,
NTAN1P2, NTAQ1, NTF4, NTHL1, NTMT1, NTN4, NTNG2, NTPCR, NTRK2, NTRK3, NUAK2, NUB1, NUBP2, NUBPL, NUCB1, NUCB2, NUCKS1, NUCLEOLIN, NUDC, NUDCD1, NUDCD2, NUDCD3, NUDT1, NUDT10, NUDT11,
NUDT12, NUDT14, NUDT16, NUDT16-DT, NUDT16L1, NUDT16L2P, NUDT17, NUDT18, NUDT19, NUDT19P5, NUDT2, NUDT21, NUDT22, NUDT3, NUDT4, NUDT5, NUDT6, NUDT7, NUDT8, NUDT9, NUF2, NUFIP1, NUFIP2, NUMA1, NUMBL,
NUP107, NUP133, NUP153, NUP155, NUP160, NUP188, NUP205, NUP210, NUP214, NUP37, NUP42, NUP43, NUP50, NUP50-DT, NUP54, NUP58, NUP62, NUP62CL, NUP85, NUP88, NUP93, NUP93-DT, NUP98, NUPR1, NUS1,
NUSAP1, NUTF2, NUTM1, NUTM2A-AS1, NUTM2B-AS1, NVL, NXF1, NXN, NXNL2, NXPE3, NXPH2, NXT1, NXT2, NYAP1, OAF, OARD1, OAS3, OAT, OAZ1, OAZ2, OAZ3, OBI1, OBSCN, OBSCN-AS1, OBSL1,
OCEL1, OCIAD1, OCIAD2, OCLN, OCRL, ODAD1, ODAD3, ODAD4, ODC1, ODF2, ODF2L, ODR4, OFD1, OGA, OGDH, OGDHL, OGFOD1, OGFOD2, OGFOD3, OGFRL1, OGG1, OGT, OIP5, OIP5-AS1, OLA1,
OLA1P2, OLFM1, OLFM2, OLFML2A, OLFML2B, OLMALINC, OLR1, OMA1, ONECUT1, ONECUT2, OPA1, OPA3, OPCML, OPHN1, OPLAH, OPN3, OPRK1, OPRL1, OPTN, OR7E14P, ORAI1, ORAI2, ORAI3, ORC1, ORC2,
ORC3, ORC4, ORC5, ORC6, ORMDL1, ORMDL2, ORMDL3, OS9, OSBP2, OSBPL10, OSBPL11, OSBPL1A, OSBPL3, OSBPL5, OSBPL6, OSBPL7, OSBPL8, OSBPL9, OSCAR, OSCP1, OSER1, OSER1-DT, OSGEP, OSGEPL1, OSGEPL1-AS1,
OSGIN1, OSGIN2, OSMR, OSR1, OSR2, OST4, OSTC, OSTF1, OSTM1, OTOF, OTOG, OTOP1P1, OTOP2, OTOS, OTUB1, OTUB2, OTUD1, OTUD3, OTUD4, OTUD5, OTUD6B, OTUD6B-AS1, OTUD7A, OTUD7B, OTULIN,
OTULIN-DT, OTX1, OVCA2, OVOS2P, OXA1L, OXA1L-DT, OXCT1, OXGR1, OXLD1, OXNAD1, OXR1, OXSM, OXSR1, OXTR, P2RX4, P2RX5, P2RX5-TAX1BP3, P2RY2, P2RY6, P2RY8, P3H1, P3H2, P3H2-AS1, P3H3, P3H4,
P4HA1, P4HA2, P4HA3, P4HB, P4HTM, PA2G4, PAAF1, PABIR1, PABIR2, PABIR3, PABPC1, PABPC1L, PABPC4, PABPN1, PACC1, PACRG, PACRGL, PACS1, PACS2, PACSIN2, PACSIN3, PADI2, PAF1, PAFAH1B1, PAFAH1B2,
PAFAH1B3, PAFAH2, PAG1, PAGR1, PAICS, PAIP1, PAIP2, PAIP2B, PAK1, PAK1IP1, PAK3, PAK4, PAK5, PALB2, PALD1, PALLD, PALM, PALM2, PALM2AKAP2, PALM3, PALS1, PALS2, PAM, PAM16, PAN2,
PAN3, PANK1, PANK1-AS1, PANK2, PANK3, PANK3P1, PANK4, PANX1, PANX2, PAOX, PAPLN, PAPOLA, PAPOLB, PAPOLG, PAPSS1, PAPSS2, PAQR3, PAQR4, PAQR5, PAQR5-DT, PAQR6, PAQR8, PAQR9, PAQR9-AS1, PARAIL,
PARD3, PARD3B, PARD6A, PARD6B, PARD6G, PARD6G-AS1, PARG, PARGP1, PARK7, PARL, PARM1, PARN, PARP1, PARP10, PARP11, PARP12, PARP14, PARP16, PARP2, PARP3, PARP4, PARP6, PARP8, PARP9, PARPBP,
PARS2, PARVA, PARVB, PASK, PATJ, PATL1, PATL1-DT, PATL2, PATZ1, PAWR, PAWRP1, PAX2, PAX3, PAX5, PAX6, PAX7, PAX8, PAX9, PAXBP1, PAXBP1-AS1, PAXIP1, PAXIP1-DT, PBDC1, PBK, PBLD,
PBRM1, PBX1, PBX2, PBX3, PBX4, PBXIP1, PC, PCAT7, PCBD1, PCBD2, PCBP1, PCBP1-AS1, PCBP2, PCBP3, PCBP4, PCCA, PCCB, PCDH1, PCDH10, PCDH10-DT, PCDH15, PCDH19, PCDH9, PCDHA12, PCDHA2,
PCDHA3, PCDHAC1, PCDHAC2, PCDHB2, PCDHGA5, PCDHGA7, PCDHGA8, PCDHGB1, PCDHGB4, PCDHGC3, PCED1A, PCED1B, PCED1B-AS1, PCF11, PCGF1, PCGF2, PCGF3, PCGF3-AS1, PCGF5, PCGF6, PCID2, PCIF1, PCK1, PCK2, PCLAF,
PCLO, PCM1, PCMT1, PCMTD1, PCMTD2, PCNA, PCNP, PCNPP2, PCNT, PCNX1, PCNX2, PCNX3, PCNX4, PCNX4-DT, PCOLCE, PCOLCE2, PCSK1, PCSK1N, PCSK2, PCSK4, PCSK5, PCSK6, PCSK7, PCSK9, PCTP,
PCYOX1, PCYOX1L, PCYT1A, PCYT2, PDAP1, PDCD10, PDCD11, PDCD2, PDCD2L, PDCD4, PDCD5, PDCD6, PDCD6IP, PDCD6IPP2, PDCD7, PDCL, PDCL3, PDE11A, PDE1B, PDE1C, PDE2A, PDE3A, PDE3B, PDE4A, PDE4C,
PDE4D, PDE4D-AS1, PDE4DIP, PDE4DIPP6, PDE5A, PDE6D, PDE7A, PDE7B, PDE8A, PDE8B, PDE9A, PDF, PDGFA, PDGFA-DT, PDGFB, PDGFC, PDGFD, PDHA1, PDHB, PDHX, PDIA3, PDIA4, PDIA5, PDIA6, PDIK1L,
PDK1, PDK2, PDK3, PDK4, PDLIM1, PDLIM2, PDLIM3, PDLIM5, PDLIM7, PDP1, PDP2, PDPK1, PDPR, PDPR2P, PDRG1, PDS5A, PDS5B, PDSS1, PDSS2, PDXDC1, PDXDC2P, PDXDC2P-NPIPB14P, PDXK, PDXP, PDXP-DT,
PDZD11, PDZD2, PDZD7, PDZD8, PDZD9, PDZK1, PEA15, PEAK1, PEAR1, PEBP4-AS1, PECR, PEDS1, PEDS1-UBE2V1, PEF1, PEG10, PEG13, PELATON, PELI1, PELI2, PELI3, PELO, PELO-AS1, PELP1, PELP1-DT, PEMT,
PEPD, PER1, PER2, PER3, PERM1, PERP, PES1, PET100, PET117, PEX1, PEX10, PEX11A, PEX11B, PEX11G, PEX12, PEX13, PEX14, PEX16, PEX19, PEX2, PEX26, PEX3, PEX39, PEX5, PEX6,
PEX7, PFAS, PFDN1, PFDN2, PFDN4, PFDN5, PFDN6, PFKFB2, PFKFB3, PFKFB3-AS1, PFKFB4, PFKL, PFKM, PFKP, PFN1, PFN2, PFN3, PFN4, PGAM1, PGAM1P1, PGAM5, PGAP1, PGAP2, PGAP3, PGAP4,
PGAP6, PGBD1, PGBD2, PGBD4, PGCKA1, PGD, PGF, PGGHG, PGGT1B, PGK1, PGLS, PGLS-DT, PGM1, PGM2, PGM2L1, PGM3, PGM5, PGM5P2, PGP, PGPEP1, PGPEP1L, PGRMC1, PGRMC2, PGS1, PHACTR2,
PHACTR4, PHAF1, PHAX, PHB1, PHB2, PHC1, PHC2, PHC3, PHETA1, PHF1, PHF10, PHF11, PHF12, PHF13, PHF14, PHF19, PHF2, PHF20, PHF20L1, PHF21A, PHF21B, PHF23, PHF3, PHF5A, PHF6,
PHF7, PHF8, PHGDH, PHIP, PHKA1, PHKA2, PHKB, PHKG1, PHKG2, PHLDA1, PHLDA1-AS1, PHLDA2, PHLDA3, PHLDB1, PHLDB2, PHLDB3, PHLPP2, PHOSPHO1, PHOSPHO2, PHPT1, PHRF1, PHTF1, PHTF2, PHYH, PHYHD1,
PHYHIP, PHYHIPL, PHYKPL, PI4K2B, PI4KA, PI4KB, PIAS1, PIAS2, PIAS3, PIAS4, PIBF1, PICALM, PICART1, PICK1, PID1, PIDD1, PIERCE1, PIERCE2, PIEZO1, PIEZO2, PIF1, PIGA, PIGB, PIGBOS1, PIGC,
PIGF, PIGG, PIGH, PIGK, PIGL, PIGM, PIGN, PIGO, PIGO-AS1, PIGP, PIGQ, PIGS, PIGT, PIGU, PIGV, PIGW, PIGX, PIGZ, PIH1D1, PIH1D2, PIK3AP1, PIK3C2A, PIK3C2B, PIK3C3, PIK3CA,
PIK3CA-DT, PIK3CB, PIK3CD, PIK3CD-AS2, PIK3IP1, PIK3R1, PIK3R2, PIK3R3, PIK3R4, PIK3R5, PIKFYVE, PILRA, PILRB, PIM1, PIM2, PIM3, PIMREG, PIN1, PIN1-DT, PIN4, PINK1, PINX1, PIP4K2A, PIP4K2B, PIP4K2C,
PIP4P1, PIP4P2, PIP5K1A, PIP5K1C, PIP5KL1, PIPOX, PIR, PISD, PITHD1, PITPNA, PITPNA-AS1, PITPNB, PITPNC1, PITPNM1, PITPNM3, PITRM1, PITX1, PITX1-AS1, PITX2, PITX3, PIWIL2, PIWIL4, PIWIL4-AS1, PJA1, PJA2,
PJVK, PKD1, PKD1L1, PKD1L2, PKD1P6, PKD2, PKD2L2, PKDCC, PKIA, PKIB, PKIG, PKM, PKMYT1, PKN1, PKN2, PKN3, PKNOX1, PKP2, PKP3, PKP4, PLA2G12A, PLA2G15, PLA2G4B, PLA2G4C, PLA2G4E-AS1,
PLA2G6, PLA2G7, PLA2R1, PLAA, PLAAT1, PLAAT3, PLAAT5, PLAC8, PLAC9, PLAC9P1, PLAG1, PLAGL1, PLAGL2, PLAT, PLAU, PLAUR, PLBD1, PLBD1-AS1, PLBD2, PLCB3, PLCB4, PLCD1, PLCD3, PLCG1, PLCH1,
PLCL2, PLCXD1, PLCXD2, PLCXD3, PLD1, PLD2, PLD3, PLD5, PLD6, PLEC, PLEK2, PLEKHA1, PLEKHA2, PLEKHA3, PLEKHA4, PLEKHA5, PLEKHA6, PLEKHA7, PLEKHA8, PLEKHA8P1, PLEKHB1, PLEKHB2, PLEKHF1, PLEKHF2, PLEKHG1,
PLEKHG2, PLEKHG3, PLEKHG4, PLEKHG4B, PLEKHG5, PLEKHG6, PLEKHH1, PLEKHH2, PLEKHH3, PLEKHJ1, PLEKHM1, PLEKHM1P1, PLEKHM2, PLEKHM3, PLEKHN1, PLEKHO1, PLEKHO2, PLGRKT, PLIN2, PLIN3, PLIN5, PLK1, PLK2, PLK3, PLK4,
PLOD1, PLOD2, PLOD3, PLP2, PLPBP, PLPP1, PLPP2, PLPP3, PLPP4, PLPP5, PLPP6, PLPPR2, PLRG1, PLS1, PLS3, PLSCR1, PLSCR2, PLSCR3, PLSCR4, PLTP, PLXDC1, PLXNA2, PLXNA3, PLXNB1, PLXNB2,
PLXNB3, PLXNC1, PLXND1, PM20D2, PMAIP1, PMEL, PMEPA1, PMF1, PMF1-BGLAP, PML, PMM1, PMP22, PMPCA, PMPCB, PMS1, PMS2, PMS2CL, PMS2P3, PMS2P4, PMVK, PNCK, PNISR, PNKD, PNKP, PNLDC1,
PNMA1, PNMA2, PNMA8A, PNMT, PNN, PNO1, PNP, PNPLA3, PNPLA4, PNPLA6, PNPLA7, PNPLA8, PNPO, PNPT1, PNRC1, PNRC1-DT, PNRC2, POC1A, POC5, PODXL, PODXL2, POFUT1, POFUT2, POFUT3, POFUT4,
POGK, POGLUT1, POGLUT2, POGLUT3, POGZ, POLA1, POLA2, POLB, POLD1, POLD2, POLD3, POLD4, POLDIP2, POLDIP3, POLE, POLE2, POLE3, POLE4, POLG, POLG-DT, POLG2, POLH, POLI, POLK, POLL,
POLM, POLN, POLQ, POLR1A, POLR1B, POLR1C, POLR1E, POLR1F, POLR1G, POLR1H, POLR1HASP, POLR2B, POLR2C, POLR2D, POLR2E, POLR2F, POLR2F-AS1, POLR2G, POLR2H, POLR2I, POLR2J, POLR2J2, POLR2J2-UPK3BL1, POLR2J4, POLR2K,
POLR2L, POLR2M, POLR3A, POLR3B, POLR3C, POLR3D, POLR3E, POLR3F, POLR3G, POLR3GL, POLR3H, POLR3K, POLRMT, POM121, POM121C, POM121L13P, POMGNT1, POMGNT2, POMK, POMP, POMT1, POMT2, POMZP3, PON2, PON3,
POP1, POP4, POP5, POP7, POPDC1, POPDC1-AS1, POPDC3, POR, PORCN, PORCN-DT, POT1, POTEH, POU2AF3, POU2F1, POU2F2, POU4F1, POU5F1, POU6F1, PPA1, PPA2, PPAN, PPAN-P2RY11, PPARA, PPARD, PPARG,
PPARGC1B, PPAT, PPATP1, PPCDC, PPCS, PPDPF, PPEF1, PPFIA1, PPFIA2, PPFIA3, PPFIA4, PPFIBP1, PPFIBP2, PPHLN1, PPIA, PPIB, PPIC, PPID, PPIE, PPIEL, PPIF, PPIG, PPIH, PPIL2, PPIL3,
PPIL4, PPIL6, PPIP5K2, PPL, PPM1A, PPM1B, PPM1D, PPM1E, PPM1F, PPM1G, PPM1H, PPM1J, PPM1K, PPM1K-DT, PPM1L, PPM1M, PPM1N, PPME1, PPOX, PPP1CA, PPP1CB, PPP1CC, PPP1R10, PPP1R11, PPP1R12A,
PPP1R12B, PPP1R12C, PPP1R13B, PPP1R13B-DT, PPP1R13L, PPP1R14A, PPP1R14B, PPP1R14B-AS1, PPP1R14C, PPP1R15A, PPP1R15B, PPP1R16A, PPP1R16B, PPP1R18, PPP1R1A, PPP1R1C, PPP1R2, PPP1R21, PPP1R26, PPP1R26-AS1, PPP1R35, PPP1R35-AS1, PPP1R36, PPP1R37, PPP1R3B,
PPP1R3C, PPP1R3D, PPP1R3E, PPP1R3F, PPP1R3G, PPP1R42, PPP1R7, PPP1R8, PPP1R9A, PPP1R9B, PPP2CA, PPP2CB, PPP2R1A, PPP2R1B, PPP2R2A, PPP2R2B, PPP2R2C, PPP2R2D, PPP2R3A, PPP2R3B, PPP2R3C, PPP2R5A, PPP2R5B, PPP2R5C, PPP2R5D,
PPP2R5E, PPP3CA, PPP3CB, PPP3CB-AS1, PPP3CC, PPP3R1, PPP4C, PPP4R1, PPP4R2, PPP4R3A, PPP4R3B, PPP4R3B-DT, PPP4R4, PPP5C, PPP5D1P, PPP6C, PPP6R1, PPP6R2, PPP6R3, PPRC1, PPT1, PPT2, PPT2-EGFL8, PPTC7, PPWD1,
PQBP1, PRADC1, PRAF2, PRAG1, PRAME, PRAME-AS, PRANCR, PRAP1, PRC1, PRCD, PRCP, PRCPP1, PRDM1, PRDM10, PRDM10-DT, PRDM11, PRDM12, PRDM15, PRDM16, PRDM2, PRDM4, PRDM5, PRDM6, PRDM9, PRDX1,
PRDX3, PRDX4, PRDX5, PRDX6, PREB, PRELID1, PRELID2, PRELID3A, PRELID3B, PRELID3BP5, PREP, PREPL, PREX1, PREX2, PRH1, PRH1-PRR4, PRICKLE1, PRICKLE2, PRICKLE3, PRIM1, PRIM2, PRIMA1, PRIMPOL, PRKAA1, PRKAA2,
PRKAB1, PRKAB1-AS1, PRKAB2, PRKACA, PRKACB, PRKAG1, PRKAG2, PRKAR1A, PRKAR1B, PRKAR2A, PRKAR2A-AS1, PRKAR2B, PRKCA, PRKCB, PRKCD, PRKCE, PRKCG, PRKCH, PRKCI, PRKCQ, PRKCQ-AS1, PRKCSH, PRKCZ, PRKCZ-DT, PRKD1,
PRKD2, PRKD3, PRKD3-DT, PRKDC, PRKG1-AS1, PRKG2, PRKN, PRKRA, PRKRIP1, PRKX, PRKY, PRLHR, PRMT1, PRMT2, PRMT2IP, PRMT3, PRMT5, PRMT5-DT, PRMT7, PRMT8, PRMT9, PRNP, PROC, PROCA1, PROCR,
PRODHLP, PROK2, PROM1, PRORP, PRORSD1P, PROS1, PROSER1, PROSER2, PROSER3, PROX1, PROX1-AS1, PRP4K, PRPF18, PRPF19, PRPF3, PRPF31, PRPF38A, PRPF38B, PRPF39, PRPF39-DT, PRPF4, PRPF40A, PRPF40B, PRPF6, PRPF8,
PRPS1, PRPS2, PRPSAP1, PRPSAP2, PRR11, PRR12, PRR13, PRR14, PRR14L, PRR15, PRR16, PRR19, PRR29, PRR3, PRR36, PRR4, PRR5, PRR5-ARHGAP8, PRR5L, PRR7, PRRC1, PRRC2A, PRRC2B, PRRC2C, PRRG1,
PRRG2, PRRG4, PRRT1, PRRT1B, PRRT2, PRRT3-AS1, PRRX2, PRRX2-AS1, PRSS12, PRSS16, PRSS23, PRSS27, PRSS3, PRSS35, PRSS38, PRSS47P, PRTG, PRUNE1, PRUNE2, PRX, PRXL2A, PRXL2B, PRXL2C, PSAP, PSAT1,
PSCA, PSD, PSD3, PSEN1, PSEN2, PSENEN, PSIP1, PSKH1, PSKH2, PSMA1, PSMA2, PSMA3, PSMA3-AS1, PSMA4, PSMA5, PSMA6, PSMA7, PSMB1, PSMB10, PSMB3, PSMB4, PSMB5, PSMB6, PSMB7, PSMB8,
PSMB8-AS1, PSMB9, PSMC1, PSMC2, PSMC3, PSMC3IP, PSMC5, PSMC6, PSMD1, PSMD10, PSMD11, PSMD12, PSMD13, PSMD14, PSMD14-DT, PSMD2, PSMD3, PSMD4, PSMD5, PSMD6, PSMD7, PSMD7-DT, PSMD8, PSMD9, PSME1,
PSME2, PSME3, PSME3IP1, PSME4, PSMF1, PSMG1, PSMG2, PSMG3, PSMG3-AS1, PSMG4, PSORS1C1, PSPC1, PSPH, PSRC1, PSTK, PSTPIP1, PTAR1, PTBP1, PTBP2, PTBP3, PTCD1, PTCD2, PTCD3, PTCH1, PTCH2,
PTDSS1, PTDSS2, PTEN, PTENP1, PTENP1-AS, PTER, PTGDR, PTGDS, PTGER2, PTGER4, PTGES, PTGES2, PTGES2-DT, PTGES3, PTGES3L, PTGES3L-AARSD1, PTGFRN, PTGR1, PTGR2, PTGR3, PTGS1, PTGS2, PTH1R, PTH2R, PTHLH,
PTK2, PTK2B, PTK6, PTK7, PTMA, PTMAP5, PTMS, PTOV1, PTOV1-AS1, PTP4A1, PTP4A2, PTP4A3, PTPA, PTPDC1, PTPMT1, PTPN1, PTPN11, PTPN12, PTPN13, PTPN14, PTPN18, PTPN20, PTPN21, PTPN23, PTPN23-DT,
PTPN3, PTPN4, PTPN6, PTPN9, PTPRA, PTPRB, PTPRD, PTPRD-DT, PTPRE, PTPRF, PTPRG, PTPRG-AS1, PTPRH, PTPRJ, PTPRK, PTPRN, PTPRN2, PTPRS, PTPRU, PTPRZ1, PTRH1, PTRH2, PTRHD1, PTS, PTTG1,
PTTG1IP, PUDP, PUF60, PUM1, PUM2, PUM3, PURA, PURB, PURG, PURPL, PUS1, PUS10, PUS3, PUS7, PUS7L, PUSL1, PVR, PVT1, PWP1, PWP2, PWWP2A, PWWP2B, PWWP3A, PXDC1, PXDNL,
PXK, PXMP2, PXMP4, PXN, PXN-AS1, PXT1, PXYLP1, PYCR1, PYCR2, PYCR3, PYGB, PYGL, PYGO1, PYGO2, PYM1, PYROXD1, PYROXD2, PYURF, QARS1, QDPR, QKI, QNG1, QPCT, QPCTL, QPRT,
QRFPR, QRICH1, QRSL1, QSER1, QSOX1, QSOX2, QTGAL, QTMAN, QTMAN-AS1, QTRT1, QTRT2, R3HCC1, R3HCC1L, R3HDM1, R3HDM2, R3HDM2-DT, R3HDM4, R3HDML, R3HDML-AS1, RAB10, RAB11A, RAB11B, RAB11B-AS1, RAB11FIP1, RAB11FIP2,
RAB11FIP3, RAB11FIP4, RAB11FIP5, RAB12, RAB13, RAB14, RAB15, RAB18, RAB1A, RAB1B, RAB20, RAB21, RAB22A, RAB23, RAB24, RAB26, RAB27A, RAB27B, RAB28, RAB29, RAB2A, RAB2B, RAB30, RAB30-DT, RAB31,
RAB32, RAB33B, RAB33B-AS1, RAB34, RAB35, RAB35-AS1, RAB36, RAB37, RAB38, RAB39A, RAB3A, RAB3B, RAB3C, RAB3D, RAB3GAP1, RAB3GAP2, RAB3IL1, RAB3IP, RAB3IP-DT, RAB40AL, RAB40B, RAB40C, RAB41, RAB43, RAB4A,
RAB4A-AS1, RAB4B, RAB5A, RAB5B, RAB5C, RAB5IF, RAB6A, RAB6B, RAB7A, RAB8A, RAB8B, RAB9A, RAB9B, RABAC1, RABEP1, RABEP2, RABEPK, RABGAP1, RABGAP1L, RABGAP1L-DT, RABGEF1, RABGGTA, RABGGTB, RABIF, RABL2A,
RABL2B, RABL3, RABL6, RAC1, RACGAP1, RACK1, RAD1, RAD17, RAD18, RAD21, RAD21-AS1, RAD21L1, RAD23A, RAD23B, RAD50, RAD51, RAD51-AS1, RAD51AP1, RAD51AP2, RAD51C, RAD51D, RAD52, RAD54B, RAD54L, RAD9A,
RAD9B, RADIL, RADX, RAE1, RAET1E-AS1, RAET1G, RAET1K, RAF1, RAG1, RAG2, RAI1, RAI14, RAI2, RALA, RALB, RALBP1, RALGAPA1, RALGAPA1P1, RALGAPA2, RALGAPB, RALGDS, RALGPS1, RALGPS2, RALY, RAMAC,
RAN, RANBP1, RANBP10, RANBP17, RANBP2, RANBP3, RANBP3-DT, RANBP6, RANBP9, RANGAP1, RANGRF, RAP1A, RAP1B, RAP1GAP, RAP1GAP2, RAP1GAP2-AS1, RAP1GDS1, RAP2A, RAP2B, RAP2C, RAP2C-AS1, RAPGEF1, RAPGEF2, RAPGEF3, RAPGEF4,
RAPGEF4-AS1, RAPGEF5, RAPGEF6, RAPGEFL1, RAPH1, RARA, RARB, RARG, RARS1, RARS2, RASA1, RASA2, RASA3, RASA4, RASAL1, RASAL2, RASAL2-AS1, RASD1, RASD2, RASEF, RASGEF1A, RASGRF1, RASGRF2, RASGRP1, RASGRP2,
RASGRP3, RASGRP4, RASIP1, RASL11A, RASL11B, RASL12, RASSF1, RASSF1-AS1, RASSF10, RASSF3, RASSF3-AS1, RASSF4, RASSF5, RASSF6, RASSF7, RASSF8, RASSF8-AS1, RAVER1, RAVER2, RB1, RB1-DT, RB1CC1, RBAK, RBAK-RBAKDN, RBBP4,
RBBP5, RBBP6, RBBP7, RBBP8, RBBP8P1, RBBP9, RBCK1, RBFA, RBFADN, RBFOX2, RBIS, RBKS, RBL1, RBL2, RBM10, RBM12, RBM12B, RBM12B-DT, RBM14, RBM14-RBM4, RBM15, RBM15-AS1, RBM15B, RBM17, RBM18,
RBM19, RBM20, RBM22, RBM23, RBM24, RBM25, RBM26, RBM26-AS1, RBM27, RBM27-POU4F3, RBM28, RBM3, RBM33, RBM33-DT, RBM34, RBM38, RBM39, RBM4, RBM42, RBM43, RBM45, RBM47, RBM48, RBM4B, RBM5,
RBM6, RBM7, RBM8A, RBMS1, RBMS2, RBMS3, RBMS3-AS3, RBMX, RBMX2, RBMXL1, RBP1, RBPJ, RBPJL, RBPMS, RBPMS-AS1, RBPMS2, RBSN, RBX1, RC3H1, RC3H1-DT, RC3H2, RCAN1, RCAN3, RCBTB1, RCBTB2,
RCC1, RCC1L, RCC2, RCCD1, RCE1, RCHY1, RCL1, RCN1, RCN2, RCN3, RCOR1, RCOR3, RCSD1, RDH10, RDH10-AS1, RDH11, RDH13, RDH5, RDM1, RDM1P5, RDX, RDXP1, REC114, RECK, RECQL,
RECQL4, RECQL5, REEP1, REEP2, REEP3, REEP4, REEP5, REEP6, REL, REL-DT, RELA, RELB, RELCH, RELL1, RELL2, RELT, REM1, REM2, REPIN1, REPS1, REPS2, RER1, RERE, RERG, RESF1,
RESP18, REST, RET, RETREG1, RETREG2, RETREG3, RETSAT, REV1, REV3L, REX1BD, REXO1, REXO2, REXO4, REXO5, RF02164, RFC1, RFC2, RFC3, RFC4, RFC5, RFESD, RFFL, RFK, RFNG, RFPL2,
RFT1, RFTN1, RFWD3, RFX1, RFX2, RFX3, RFX4, RFX5, RFX5-AS1, RFX7, RFXANK, RFXAP, RGCC, RGL1, RGL2, RGL3, RGMA, RGMB, RGMB-AS1, RGP1, RGPD8, RGS10, RGS11, RGS12, RGS14,
RGS16, RGS17, RGS19, RGS2, RGS20, RGS22, RGS3, RGS5, RGS6, RGS9, RGS9BP, RHBDD1, RHBDD2, RHBDD3, RHBDF1, RHBDF2, RHBDL2, RHBDL3, RHBG, RHCE, RHCG, RHEB, RHEBL1, RHNO1, RHOA,
RHOB, RHOBTB1, RHOBTB2, RHOBTB2-AS1, RHOBTB3, RHOC, RHOD, RHOF, RHOG, RHOQ, RHOT1, RHOT2, RHOV, RHOXF1P1, RHPN1, RHPN1-AS1, RHPN2, RIBC1, RIBC2, RIC1, RIC3, RIC3-DT, RIC8A, RIC8B, RICTOR,
RIDA, RIF1, RIGI, RIIAD1, RILP, RILPL1, RILPL2, RIMBP2, RIMKLA, RIMKLB, RIMOC1, RIMS1, RIMS3, RIMS4, RIN1, RIN2, RIN3, RING1, RINL, RINT1, RIOK1, RIOK2, RIOK3, RIOX1, RIOX2,
RIPK1, RIPK2, RIPK4, RIPOR1, RIT1, RITA1, RLF, RLIG1, RLIM, RMC1, RMDN1, RMDN2, RMDN3, RMI1, RMI2, RMND1, RMND5B, RMP24, RMP64, RMRP, RN7SK, RN7SKP114, RN7SKP175, RN7SKP210, RN7SKP22,
RN7SKP239, RN7SKP80, RN7SL1, RN7SL160P, RN7SL2, RN7SL3, RN7SL32P, RN7SL346P, RN7SL356P, RN7SL454P, RN7SL521P, RN7SL525P, RN7SL600P, RN7SL663P, RN7SL672P, RN7SL685P, RN7SL736P, RN7SL832P, RNA5-8SP2, RNA5S11, RNA5SP146, RNA5SP155, RNA5SP174, RNA5SP18, RNA5SP21,
RNA5SP242, RNA5SP243, RNA5SP283, RNA5SP379, RNA5SP528, RNA5SP530, RNA5SP532, RNA5SP74, RNA5SP88, RNASE11, RNASE4, RNASEH1, RNASEH1-DT, RNASEH1P2, RNASEH2A, RNASEH2B, RNASEH2C, RNASEK, RNASEK-C17orf49, RNASEL, RNASET2, RND1, RND2, RND3, RNF10,
RNF103, RNF103-CHMP3, RNF11, RNF111, RNF113A, RNF114, RNF115, RNF121, RNF122, RNF123, RNF126, RNF128, RNF13, RNF130, RNF135, RNF138, RNF139, RNF139-DT, RNF14, RNF141, RNF144A, RNF144B, RNF145, RNF146, RNF149,
RNF14P3, RNF150, RNF152, RNF157, RNF157-AS1, RNF166, RNF167, RNF168, RNF169, RNF170, RNF175, RNF180, RNF181, RNF182, RNF183, RNF185, RNF187, RNF19A, RNF19B, RNF2, RNF20, RNF207, RNF212, RNF213, RNF213-AS1,
RNF214, RNF215, RNF216, RNF216P1, RNF217, RNF217-AS1, RNF220, RNF225, RNF227, RNF24, RNF25, RNF26, RNF31, RNF32, RNF32-DT, RNF34, RNF38, RNF39, RNF4, RNF40, RNF41, RNF43, RNF44, RNF5, RNF6,
RNF7, RNF8, RNFT1, RNFT1-DT, RNFT2, RNGTT, RNH1, RNLS, RNMT, RNPC3, RNPC3-DT, RNPEP, RNPEPL1, RNPS1, RNU1-1, RNU1-103P, RNU1-132P, RNU1-2, RNU1-38P, RNU1-5P, RNU1-67P, RNU1-6P, RNU105C, RNU11, RNU12,
RNU2-17P, RNU2-2, RNU2-4P, RNU2-63P, RNU4-1, RNU4-2, RNU4ATAC, RNU5B-1, RNU5E-6P, RNU6-1, RNU6-1068P, RNU6-1214P, RNU6-1327P, RNU6-176P, RNU6-189P, RNU6-2, RNU6-31P, RNU6-450P, RNU6-664P, RNU6-7, RNU6-703P, RNU6-781P, RNU6-8, RNU6-807P, RNU6-826P,
RNU6-9, RNU6-925P, RNU6-92P, RNU6-94P, RNU6-951P, RNU6ATAC, RNU7-1, RNU7-182P, RNU7-27P, RNVU1-1, RNVU1-14, RNVU1-15, RNVU1-18, RNVU1-2, RNVU1-21, RNVU1-22, RNVU1-23, RNVU1-26, RNVU1-27, RNVU1-28, RNVU1-2A, RNVU1-3, RNVU1-31, RNVU1-4, RNVU1-6,
RNVU1-7, RNY1, RNY3, RNY4P30, RO60, ROBO1, ROBO3, ROCK1, ROCK1P1, ROCK2, ROGDI, ROM1, ROMO1, ROPN1L, ROR1, RORA, RORA-AS1, RP1L1, RP2, RP9, RP9P, RPA1, RPA2, RPA3, RPAIN,
RPAP1, RPAP2, RPAP3, RPE, RPF1, RPF2, RPGR, RPGRIP1, RPGRIP1L, RPH3A, RPH3AL, RPH3AL-AS1, RPIA, RPL10, RPL10A, RPL10L, RPL11, RPL12, RPL13, RPL13A, RPL13P5, RPL14, RPL15, RPL17, RPL17-C18orf32,
RPL17P39, RPL17P4, RPL18, RPL18A, RPL18AP16, RPL19, RPL19P15, RPL19P9, RPL21, RPL22, RPL22L1, RPL23, RPL23A, RPL23AP5, RPL23AP7, RPL23AP79, RPL23AP8, RPL23AP80, RPL23AP82, RPL24, RPL26, RPL26L1, RPL26L1-AS1, RPL26P8, RPL27,
RPL27A, RPL28, RPL29, RPL3, RPL30, RPL31, RPL32, RPL32P3, RPL34, RPL34-DT, RPL34P27, RPL35, RPL35A, RPL36, RPL36A, RPL36A-HNRNPH2, RPL36AL, RPL36P12, RPL37, RPL37A, RPL37A-DT, RPL38, RPL39, RPL39L, RPL4,
RPL41, RPL5, RPL6, RPL7, RPL7A, RPL7AP47, RPL7AP8, RPL7L1, RPL8, RPL9, RPLP0, RPLP1, RPLP2, RPN1, RPN2, RPP14, RPP21, RPP25, RPP25L, RPP30, RPP38, RPP38-DT, RPP40, RPPH1, RPRD1A,
RPRD1B, RPRD2, RPRM, RPRML, RPS10, RPS10-NUDT3, RPS11, RPS12, RPS13, RPS14, RPS15, RPS15A, RPS15P7, RPS16, RPS16P1, RPS16P6, RPS17, RPS18, RPS19, RPS19BP1, RPS2, RPS20, RPS20P33, RPS21, RPS21-DT,
RPS23, RPS24, RPS25, RPS26, RPS27, RPS27A, RPS27AP4, RPS27L, RPS28, RPS28P5, RPS29, RPS2P17, RPS2P32, RPS2P33, RPS2P35, RPS2P37, RPS2P46, RPS2P47, RPS3, RPS3A, RPS4X, RPS4XP16, RPS4Y1P1, RPS5, RPS6,
RPS6KA1, RPS6KA2, RPS6KA3, RPS6KA4, RPS6KA5, RPS6KA6, RPS6KB1, RPS6KB2, RPS6KC1, RPS7, RPS8, RPS9, RPSA, RPSAP31, RPTOR, RPUSD1, RPUSD2, RPUSD3, RPUSD4, RRAD, RRAGA, RRAGB, RRAGC, RRAGC-DT, RRAGD,
RRAS, RRAS2, RRBP1, RREB1, RRM1, RRM2, RRM2B, RRM2P2, RRN3, RRN3P1, RRP1, RRP12, RRP15, RRP1B, RRP36, RRP7A, RRP7BP, RRP8, RRP9, RRS1, RRS1-DT, RSAD1, RSBN1, RSBN1L, RSF1,
RSL1D1, RSL24D1, RSPH1, RSPH1-DT, RSPH14, RSPH3, RSPO2, RSPO3, RSPRY1, RSRC1, RSRC2, RSRP1, RSU1, RTBDN-AS1, RTCA, RTCB, RTEL1, RTEL1-TNFRSF6B, RTF1, RTF2, RTKN, RTKN2, RTL10, RTL5, RTL8A,
RTL8B, RTL8C, RTN2, RTN3, RTN4, RTN4IP1, RTN4R, RTN4RL1, RTN4RL1-AS1, RTN4RL2, RTRAF, RTTN, RUBCN, RUFY1, RUFY2, RUFY3, RUFY4, RUMY1, RUMY2, RUNDC1, RUNDC3A, RUNDC3B, RUNX3, RUSC1, RUSC1-AS1,
RUSC2, RUSF1, RUSF1-DT, RUVBL1, RUVBL2, RWDD1, RWDD2A, RWDD2B, RWDD3, RWDD3-DT, RWDD4, RXFP3, RXRA, RXYLT1, RXYLT1-AS1, RYK, RYR1, RYR2, S100A10, S100A11, S100A14, S100A16, S100A2, S100A3, S100A4,
S100A5, S100A6, S100PBP, S1PR1, S1PR2, S1PR3, S1PR4, S1PR5, SAAL1, SAC3D1, SACK1A, SACK1B, SACK1D, SACK1E, SACK1F, SACK1G, SACK1H, SACM1L, SACS, SAE1, SAFB, SAFB2, SALL1, SALL2, SALL4,
SALL4P1, SAMD11, SAMD12, SAMD13, SAMD14, SAMD15, SAMD3, SAMD4A, SAMD4B, SAMD5, SAMD8, SAMHD1, SAMM50, SAMTOR, SANBR, SAP130, SAP18, SAP25, SAP30, SAP30-DT, SAP30BP, SAP30BP-AS1, SAP30L, SAP30L-AS1, SAPCD1,
SAPCD2, SAR1A, SAR1B, SARAF, SARM1, SARNP, SARS1, SARS2, SART1, SART3, SASH1, SASS6, SAT1, SAT1-DT, SAT2, SATB2, SATB2-AS1, SAV1, SAXO1, SAXO2, SAXO3, SAXO5, SAXO6, SAYSD1, SBDS,
SBDSP1, SBF1, SBF2, SBF2-AS1, SBK1, SBNO1, SBNO1-AS1, SBNO2, SBSPON, SC5D, SCAANT1, SCAF1, SCAF11, SCAF4, SCAF8, SCAI, SCAMP1, SCAMP1-AS1, SCAMP2, SCAMP3, SCAMP4, SCAMP5, SCAND1, SCAND3, SCAND3-AS1,
SCAP, SCAPER, SCARA3, SCARA5, SCARB1, SCARB2, SCARNA13, SCARNA16, SCARNA17, SCARNA2, SCD, SCD5, SCFD1, SCFD2, SCG2, SCG3, SCG5, SCGN, SCHIP1, SCHLAP1, SCLT1, SCLY, SCMH1, SCMH1-DT, SCML1,
SCML2, SCN1B, SCN4A, SCN4B, SCN5A, SCN8A, SCN9A, SCNN1A, SCNN1B, SCO1, SCO2, SCOC, SCP2, SCPEP1, SCRIB, SCRN1, SCRN2, SCRN3, SCRT1, SCTR, SCUBE1, SCUBE3, SCYL1, SCYL2, SCYL3,
SDAD1, SDAD1P1, SDC1, SDC2, SDC3, SDC4, SDCBP, SDCBP2-AS1, SDCCAG8, SDE2, SDF2, SDF2L1, SDF4, SDHA, SDHAF1, SDHAF2, SDHAF3, SDHAF4, SDHAP1, SDHAP2, SDHAP4, SDHB, SDHC, SDHD, SDK1,
SDK2, SDR16C5, SDR39U1, SDR42E1, SDSL, SEC11A, SEC11C, SEC13, SEC14L1, SEC14L2, SEC14L4, SEC14L5, SEC16A, SEC1P, SEC22A, SEC22B, SEC22C, SEC23A, SEC23A-AS1, SEC23B, SEC23IP, SEC24A, SEC24B, SEC24B-AS1, SEC24C,
SEC24D, SEC31A, SEC31B, SEC61A1, SEC61A2, SEC61B, SEC61G, SEC61G-DT, SEC62, SEC63, SECISBP2, SECISBP2L, SECTM1, SEH1L, SEL1L, SEL1L2, SEL1L3, SELENBP1, SELENOF, SELENOH, SELENOI, SELENOK, SELENOM, SELENON, SELENOO,
SELENOOLP, SELENOS, SELENOT, SELENOW, SEM1, SEMA3A, SEMA3B, SEMA3C, SEMA3D, SEMA3F, SEMA3G, SEMA4A, SEMA4B, SEMA4C, SEMA4D, SEMA4F, SEMA4G, SEMA5B, SEMA6A, SEMA6B, SEMA6C, SEMA7A, SENP1, SENP2, SENP3,
SENP5, SENP6, SENP7, SENP8, SEPHS1, SEPSECS, SEPTIN1, SEPTIN10, SEPTIN11, SEPTIN2, SEPTIN3, SEPTIN4, SEPTIN4-AS1, SEPTIN5, SEPTIN7, SEPTIN7-DT, SEPTIN7P11, SEPTIN7P13, SEPTIN7P2, SEPTIN7P6, SEPTIN7P9, SEPTIN8, SEPTIN9, SERAC1, SERBP1,
SERF2, SERGEF, SERHL, SERHL2, SERINC1, SERINC2, SERINC3, SERINC4, SERINC5, SERP1, SERPINB1, SERPINB6, SERPINB8, SERPINB9, SERPINE1, SERPINE2, SERPINF1, SERPINH1, SERPINI1, SERTAD1, SERTAD2, SERTAD3, SESN1, SESN2, SESN3,
SESTD1, SET, SETBP1, SETBP1-DT, SETD1A, SETD1B, SETD2, SETD3, SETD4, SETD5, SETD6, SETD9, SETDB1, SETDB2, SETMAR, SETX, SEZ6, SEZ6L2, SF1, SF3A1, SF3A2, SF3A3, SF3B1, SF3B2, SF3B3,
SF3B4, SF3B5, SF3B6, SFI1, SFMBT1, SFMBT2, SFN, SFPQ, SFR1, SFRP1, SFRP4, SFSWAP, SFT2D1, SFT2D2, SFT2D3, SFTA2, SFTPB, SFXN1, SFXN2, SFXN4, SFXN5, SGCB, SGCE, SGIP1, SGK1,
SGK2, SGK3, SGMS1, SGMS2, SGO1, SGO2, SGPL1, SGPP1, SGSH, SGSM1, SGSM2, SGSM3, SGTA, SGTB, SH2B1, SH2B2, SH2B3, SH2D2A, SH2D3A, SH2D3C, SH2D4A, SH2D5, SH2D6, SH2D7, SH3BGR,
SH3BGRL, SH3BGRL2, SH3BGRL3, SH3BP1, SH3BP2, SH3BP4, SH3BP5, SH3BP5L, SH3D19, SH3GL1, SH3GL2, SH3GL3, SH3GLB1, SH3GLB2, SH3KBP1, SH3PXD2A, SH3PXD2B, SH3RF1, SH3RF2, SH3TC1, SH3TC2, SH3TC2-DT, SH3YL1, SHANK2, SHARPIN,
SHB, SHBG, SHC1, SHC2, SHC4, SHCBP1, SHCBP1L, SHE, SHF, SHFL, SHH, SHISA2, SHISA4, SHISA5, SHISA7, SHISAL2B, SHKBP1, SHLD1, SHLD2, SHLD3, SHMT1, SHMT2, SHOC2, SHOX2, SHPK,
SHPRH, SHQ1, SHROOM1, SHROOM3, SHTN1, SIAE, SIAH1, SIAH2, SIDT1, SIDT2, SIGIRR, SIGLEC11, SIGLEC15, SIGLECL1, SIGMAR1, SIK2, SIK3, SIKE1, SIL1, SIM2, SIMC1, SIN3A, SIN3B, SINHCAF, SIPA1,
SIPA1L1, SIPA1L3, SIRAL1, SIRAL2, SIRPA, SIRT1, SIRT2, SIRT3, SIRT5, SIRT6, SIRT7, SIVA1, SIX1, SIX4, SIX5, SKA1, SKA2, SKA3, SKAP1, SKAP2, SKI, SKIC2, SKIC3, SKIC8, SKIDA1,
SKIL, SKOR1-AS1, SKOR2, SKP1, SKP2, SLAIN1, SLAIN2, SLBP, SLC10A3, SLC10A4, SLC10A7, SLC11A2, SLC12A2, SLC12A2-DT, SLC12A3, SLC12A4, SLC12A5, SLC12A5-AS1, SLC12A6, SLC12A7, SLC12A9, SLC12A9-AS1, SLC13A3, SLC13A4, SLC15A1,
SLC15A3, SLC15A4, SLC16A1, SLC16A10, SLC16A13, SLC16A14, SLC16A2, SLC16A3, SLC16A5, SLC16A6, SLC16A7, SLC17A3, SLC17A5, SLC17A7, SLC18B1, SLC19A1, SLC19A2, SLC19A3, SLC1A1, SLC1A2-AS2, SLC1A4, SLC1A5, SLC1A6, SLC20A1, SLC20A2,
SLC22A15, SLC22A17, SLC22A23, SLC22A3, SLC22A4, SLC22A5, SLC23A1, SLC23A2, SLC24A1, SLC24A4, SLC25A1, SLC25A10, SLC25A11, SLC25A12, SLC25A13, SLC25A14, SLC25A15, SLC25A16, SLC25A17, SLC25A18, SLC25A19, SLC25A1P5, SLC25A2, SLC25A20, SLC25A21,
SLC25A22, SLC25A23, SLC25A24, SLC25A25, SLC25A26, SLC25A28, SLC25A29, SLC25A3, SLC25A30, SLC25A32, SLC25A33, SLC25A35, SLC25A36, SLC25A37, SLC25A39, SLC25A39P2, SLC25A4, SLC25A40, SLC25A42, SLC25A43, SLC25A44, SLC25A45, SLC25A46, SLC25A48, SLC25A5,
SLC25A5-AS1, SLC25A51, SLC25A51P4, SLC25A53, SLC25A6, SLC26A10P, SLC26A11, SLC26A2, SLC26A6, SLC26A8, SLC26A9, SLC27A1, SLC27A2, SLC27A4, SLC27A5, SLC27A6, SLC28A2-AS1, SLC29A1, SLC29A2, SLC29A3, SLC29A4, SLC2A1, SLC2A1-DT, SLC2A11, SLC2A13,
SLC2A4RG, SLC2A6, SLC2A8, SLC2A9, SLC30A1, SLC30A3, SLC30A4, SLC30A5, SLC30A6, SLC30A6-DT, SLC30A7, SLC30A9, SLC31A1, SLC31A2, SLC33A1, SLC33A2, SLC34A1, SLC35A1, SLC35A2, SLC35A3, SLC35A4, SLC35A5, SLC35B1, SLC35B2, SLC35B3,
SLC35B4, SLC35C1, SLC35D1, SLC35D2, SLC35D4, SLC35E1, SLC35E2B, SLC35E3, SLC35E4, SLC35F2, SLC35F3, SLC35F5, SLC35F6, SLC35G1, SLC35G2, SLC35H1, SLC36A1, SLC36A4, SLC37A1, SLC37A3, SLC37A4, SLC38A1, SLC38A10, SLC38A12, SLC38A2,
SLC38A2-AS1, SLC38A4-AS1, SLC38A6, SLC38A7, SLC38A9, SLC39A1, SLC39A10, SLC39A11, SLC39A12, SLC39A13, SLC39A14, SLC39A3, SLC39A4, SLC39A5, SLC39A6, SLC39A7, SLC39A8, SLC39A9, SLC3A2, SLC40A1, SLC41A1, SLC41A2, SLC41A3, SLC41A3-AS1, SLC43A1

Factor: CRTC2 (CREB regulated transcription coactivator 2)
